Disease: Lassa Fever
Species: Homo sapiens
Database: DisGeNET, all sources
UMLS: C0023092
Class: Disease or Syndrome

Score 0.3 or more (1):
DAG1

Score below 0.1, mostly text-mined (21):
CDKN2C, CFL1, LAMP1, LSAMP, SARS1, UBE2I, MAFK, EEF1E1, ZNF197, IFI30, SLC17A5, LAMP3, ERVW-1, ATRAID, TMBIM4, SARS2, LAMTOR1, ERVK-6, TPPP2, ERVK-20, H3P12
